Organism: Homo sapiens
Source: Enrichr library GWAS Catalog 2025
Set type: genes mapped to variants associated with a trait
Resource: https://www.ebi.ac.uk/gwas

Genes (247):
WBP1L, FABP1, CDYL2, IFITM2, TMEM106B, PGAP3, SLC12A5, COLEC11, B3GAT1, MAF, FADS1, SNN, KLF12, COG4, JMJD1C, TET2, FUT6, AQP9, GINS1, SULT2A1, SS18L1, WDR81, SLC1A3, MGAT5, SSBP3,
TRIB1, IL17REL, TMPRSS11E, ZDHHC18, STRA8, ELOVL6, PYGB, ARHGAP10, MRPL4, PPARG, ALPL, SPTBN1, BCAM, NRBF2, CYP2C19, MSL2, CHEK2, PEX10, FHIP2A, S1PR2, TLK1, HSPA4, SEPTIN2, FADS2, TNKS2,
NRSN1, INPP5E, GATC, PPL, ABHD12, FAM47E, BCL7B, TMC4, MLXIPL, CTAGE9, KANSL1, U2SURP, IL6R, PGAP4, ZNF827, DPEP1, ABO, CYP2A7, PROX1, GLI3, PPP1R3B, RPS6KA5, SLF2, ACACB, MBOAT7,
USP43, FBXL2, PPARA, CYP20A1, ELF1, B4GALNT3, FCHO2, CALD1, BAIAP2L1, DTNBP1, ZFP28, PELO, WIPI1, ADAMTSL1, RGS6, RBL2, CCR9, NEDD4L, EDEM2, DNAJC13, YAP1, MYO1B, CDC42, RAB29, ONECUT2,
GCKR, UGT2B7, TRIM2, TRIM41, SERTAD2, PTCH1, PPP1R21, MOGAT2, GSDMA, RHPN2, GPRC5C, SLC22A1, HPR, JAK1, GPS2, YKT6, ALDOB, DENND2B, DLX5, SEM1, PLEKHM1, ASGR1, HPN, HNF1A, TRIM5,
ALDH5A1, GIP, NSUN5, CTCFL, EIF5A, TMEM263, TGIF1, MARCHF1, NUP160, HCK, SP7, ACVR1C, TCP11, SERPINA1, RALGAPA1, ST3GAL4, FUT2, TMEM167B, SACK1E, LRBA, ATXN2, PNKD, MAFB, CREB3L2, APOL3,
REEP3, RREB1, SEC16B, NCOA2, OSGIN1, ZNF90, ABCA6, MIMS1, GSK3B, ZNRF3, CPS1, ERN1, ABCA1, MFHAS1, AHNAK, IRF5, L3MBTL3, ZFPM1, ABCB11, GPLD1, LY96, HNRNPD, PMFBP1, LIPC, ATF7IP,
SLC9B1, UBE2E3, ASGR2, SLC30A5, PCYOX1, DCBLD2, GPAM, SLC39A4, MIA, MIEF1, DLG5, EDEM3, DNAJC12, ZNF366, GABARAP, AP3B1, EBF1, ARHGAP25, ATG12, CATSPER2, DEFB121, SEMA4B, APOE, MMP9, EDEM1,
UBASH3B, CYP19A1, GCC2, ALPK2, NBPF3, LCLAT1, TGDS, NOLC1, NWD2, PPIF, MFGE8, TUBGCP4, DLG4, EXOC3L4, ITIH4, TRAF7, LARP1B, GOLGB1, GRIK5, CALCOCO2, ADH4, TCTN2, ADAMTS2, TMEM258, GLIS2,
GPX4, GPR22, PPP1R37, NFATC1, RIPOR2, SENP7, TNFRSF11B, KLHL17, FAM227A, AKR1C4, ZNF644, CLEC10A, WWP2, GDF15, DNAJB4, WAC, PKD2L1, NAT2, GUSB, DR1, SRRT, MAP4

Gene list: LIVER ENZYME LEVELS (ALKALINE PHOSPHATASE)
